Organism: Homo sapiens
Source: Harmonizome dataset DisGeNET Gene-Phenotype Associations
Set type: phenotype
Association: gene-phenotype associations curated from genetic association studies
Measurement: genetic association by data aggregation from genome-wide association and other genetic association studies

Genes (17):
- APP (amyloid beta precursor protein)
- GNAI3 (G protein subunit alpha i3)
- GNAI1 (G protein subunit alpha i1)
- NGF (nerve growth factor)
- POMC (proopiomelanocortin)
- TAC1 (tachykinin precursor 1)
- AVP (arginine vasopressin)
- IL2 (interleukin 2)
- PREP (prolyl endopeptidase)
- IL6 (interleukin 6)
- SIGMAR1 (sigma receptor chaperone 1)
- PDYN (prodynorphin)
- TRH (thyrotropin releasing hormone)
- CSF2 (colony stimulating factor 2)
- GRP (gastrin releasing peptide)
- HRH3 (histamine receptor H3)
- IL1A (interleukin 1 alpha)

Gene set: Global Amnesia
Link: https://www.disgenet.org/browser/0/1/0/C0262497
